# branch elongation involved in ureteric bud branching

Organism: Mus musculus
Source: Gene Ontology annotations
Aspect: biological process
Evidence codes: IEA electronic annotation; ISO sequence orthology; ISS sequence or structural similarity

The growth of a branch of the ureteric bud along its axis.

Genes annotated directly (1):
- Fgf1 (fibroblast growth factor 1): involved in, ISS; IEA; ISO

Identifier: GO:0060681
Parent terms: is a branch elongation of an epithelium; part of branching involved in ureteric bud morphogenesis; part of ureteric bud elongation
